# inhibitory synapse assembly

Organism: Homo sapiens
Source: miEAA, miRPathDB GO Biological process mature

microRNAs (1):
- hsa-miR-214-3p
